organelle membrane
Mus musculus, miEAA, miRPathDB GO Cellular component mature

microRNAs (11):
- mmu-miR-1191b-3p
- mmu-miR-1224-5p
- mmu-miR-1968-5p
- mmu-miR-208a-3p
- mmu-miR-208b-3p
- mmu-miR-3058-5p
- mmu-miR-3093-3p
- mmu-miR-3964
- mmu-miR-653-5p
- mmu-miR-673-3p
- mmu-miR-7650-3p
